Gene set: arid1b
Organism: Homo sapiens
Source: Harmonizome dataset GeneRIF Biological Term Annotations
Set type: biological term
Association: gene-biological term associations from literature-supported statements describing functions of genes
Measurement: association by literature curation
AT rich interactive domain 1B (SWI1-like). This locus encodes an AT-rich DNA interacting domain-containing protein. The encoded protein is a component of the SWI/SNF chromatin remodeling complex and may play a role in cell-cycle activation. The protein encoded by this locus is similar to AT-rich interactive domain-containing protein 1A. These two proteins function as alternative, mutually exclusive ARID-subunits of the SWI/SNF complex. The associated complexes play opposing roles. Alternatively spliced transcript variants encoding different isoforms have been described. [provided by RefSeq, Feb 2012] (NCBI Entrez Gene Database, 57492)

Genes (9):
- ARID1A (AT-rich interaction domain 1A)
- ARID1B (AT-rich interaction domain 1B)
- CNTNAP2 (contactin associated protein 2)
- METTL4 (methyltransferase 4, N6-adenosine)
- PRODH (proline dehydrogenase 1)
- SMARCA4 (SWI/SNF related BAF chromatin remodeling complex subunit ATPase 4)
- SMARCB1 (SWI/SNF related BAF chromatin remodeling complex subunit B1)
- ZNF214 (zinc finger protein 214)
- ZPLD1 (zona pellucida like domain containing 1)
